embryonic/larval hindgut
Drosophila melanogaster, FlyBase phenotype annotations (phenotypic class, or the anatomical structure affected)

Posterior part of the embryonic/larval alimentary canal, composed of pylorus (anterior), ileum and rectum (posterior) (Cohen et al., 2020).

Identifier: FBbt:00001891
Synonyms: hindintestine; larval hindgut
Parent terms: is a hindgut; part of embryonic/larval gut
Child terms with annotated genes: larval hindgut imaginal ring (3); embryonic/larval rectum (8); embryonic/larval hindgut epithelium (3); somatic cell of embryonic/larval hindgut (2)

Genes whose perturbation gives this phenotype (48):
- sad (shadow): sad<unspecified> PMID:12676319
- bcd (bicoid): bcd<CRISPR> (embryonic stage) PMID:38167241
- MAPk-Ak2 (MAP kinase activated protein-kinase-2): MAPk-Ak2<Δ38> (larval stage, posterior, nutrition conditional) PMID:21829386; MAPk-Ak2<Δ12> (larval stage, posterior, nutrition conditional) PMID:21829386; MAPk-Ak2<Δ43> (larval stage, posterior, nutrition conditional) PMID:21829386; 1 more
- pbl (pebble): pbl<fortune> PMID:23041176; pbl<3> PMID:23041176; pbl<2> PMID:23041176
- l(1)air3 (lethal aberrant immune response 3): l(1)air3<1> (embryonic stage) PMID:1907895
- l(1)air4 (lethal aberrant immune response 4): l(1)air4<1> (embryonic stage) PMID:1907895
- sna (snail): sna<20> (embryonic stage) PMID:10502111; sna<18> (embryonic stage) PMID:10502111
- drm (drumstick): drm<1> (embryonic stage) PMID:9927461
- N (Notch): N<55e11> (embryonic stage) PMID:9178258
- shg (shotgun): shg<R758>; shg<R69> PMID:21764746; shg<R1232>; 1 more
- cad (caudal): cad<3> (embryonic stage) PMID:9609826; cad<2> (embryonic stage) PMID:9609826
- hop (hopscotch): hop<T42> (embryonic stage) PMID:9032284
- crb (crumbs): crb<D88-5> (embryonic stage) PMID:28306104; crb<D88-4> (embryonic stage) PMID:28306104; crb<8F105> (embryonic stage) PMID:8155580; 4 more
- retn (retained): retn<02535> (embryonic stage) PMID:10477301; retn<1> (embryonic stage) PMID:10477301
- trh (trachealess): trh<1> (embryonic stage) PMID:10502111
- mxc (multi sex combs): mxc<22a-6> (embryonic stage) PMID:9691040
- lin (lines): lin<2> (embryonic stage) PMID:28306126
- udt (undicht): udt<f03018> (embryonic stage) PMID:30726744
- bowl (brother of odd with entrails limited): bowl<1> (embryonic stage) PMID:8670819; bowl<6> (embryonic stage) PMID:8670819; bowl<5> (embryonic stage) PMID:8670819; 3 more
- Myo31DF (Myosin 31DF): Myo31DF<L152> PMID:25659376; Myo31DF<L152> PMID:21764746; Myo31DF<L152>
- raw (raw): raw<1> (embryonic stage) PMID:10502112; raw<1> (embryonic stage) PMID:9806782
- l(1)air1 (lethal aberrant immune response 1): l(1)air1<1> (embryonic stage) PMID:1907895
- phtm (phantom): phtm<exo-1> (embryonic stage) PMID:28306126
- l(1)air9 (lethal aberrant immune response 9): l(1)air9<1> (embryonic stage) PMID:1907895
- l(1)air10 (lethal aberrant immune response 10): l(1)air10<1> (embryonic stage) PMID:1907895
- tll (tailless): tll<l29> (embryonic stage) PMID:8808411; tll<2> (embryonic stage) PMID:8808411; tll<1> (embryonic stage) PMID:28306126; 3 more
- Mcr (Macroglobulin complement-related): Mcr<Pex3> PMID:24496625; Mcr<K103> PMID:24496626; Mcr<1> PMID:24496625; 1 more
- byn (brachyenteron): byn<5> (embryonic stage) PMID:10457009
- fand (fandango): fand<fas-1> (embryonic stage) PMID:10502111
- spo (spook): spo<unspecified> PMID:12676319
- rib (ribbon): rib<z1> (embryonic stage) PMID:9806782; rib<1> (embryonic stage) PMID:9286684; rib<1> (embryonic stage) PMID:9806782
- l(1)air6 (lethal aberrant immune response 6): l(1)air6<1> (embryonic stage) PMID:1907895
- dib (disembodied): dib<unspecified> PMID:12676319
- Kr (Kruppel): Kr<21> (embryonic stage) PMID:2565277; Kr<29> (embryonic stage) PMID:2565277; Kr<9> (embryonic stage) PMID:2565277; 1 more
- l(1)air5 (lethal aberrant immune response 5): l(1)air5<1> (embryonic stage) PMID:1907895
- shd (shade): shd<unspecified> PMID:12676319
- upd3 (unpaired 3): upd3<Δ> (wandering third instar larval stage, conditional) PMID:34019841
- fkh (fork head): fkh<3> (embryonic stage) PMID:28305430; fkh<6> (embryonic stage) PMID:28305430; fkh<2> (embryonic stage) PMID:28305430; 2 more
- fog (folded gastrulation): fog<4> (embryonic stage) PMID:9609826
- thr (three rows): thr<k01302> (embryonic stage) PMID:9927461; thr<k07336> (embryonic stage) PMID:9927461
- l(1)air12 (lethal aberrant immune response 12): l(1)air12<1> (embryonic stage) PMID:1907895
- l(1)air11 (lethal aberrant immune response 11): l(1)air11<1> (embryonic stage) PMID:1907895
- l(1)air16 (lethal aberrant immune response 16): l(1)air16<b> (embryonic stage) PMID:1907895; l(1)air16<c> (embryonic stage) PMID:1907895
- Mekk1 (Mekk1): Mekk1<Ur36> (larval stage, posterior) PMID:21829386; Mekk1<Ur36> (larval stage, posterior, nutrition conditional) PMID:21829386
- tnc (tenectin): tnc<13c> (embryonic stage 16) PMID:22876194; tnc<130a> PMID:22876194; tnc<13c> (embryonic stage 14) PMID:22876194
- ripp (rippchen): ripp<unspecified> PMID:12676319
- p38b (p38b MAP kinase): p38b<156A> (drug conditional) PMID:21076039; p38b<d27> (larval stage, posterior, nutrition conditional) PMID:21829386; p38b<d27> (larval stage, posterior) PMID:21829386
- mmy (mummy): mmy<1> (embryonic stage) PMID:28306126

Further genes annotated to more specific terms (12):
amd, AMPKalpha, babo, baz, daw, ida, mr, NFAT, otp, sim, Smox, tor
